Organism: Rattus norvegicus
Source: Rat Genome Database, Mammalian Phenotype annotations

Genes whose perturbation gives this phenotype (2):
- Aqp4 (aquaporin 4): PMID:33574749
- Ccdc39 (coiled-coil domain 39 molecular ruler complex subunit): PMID:31771992

Phenotype: abnormal glymphatic system physiology
any functional anomaly in the macroscopic waste clearance system that utilizes a unique system of perivascular tunnels, formed by astroglial cells, to promote efficient elimination of soluble proteins and metabolites from the central nervous system
Identifier: MP:0020371
Parent terms: is a abnormal nervous system physiology
